Structure: tendo calcaneus
Species: Mus musculus
Database: Alliance of Genome Resources curated wild-type expression
Identifier: EMAPA:35853
Parent terms: is a hindlimb tendon
Aspect: anatomical structure

Genes expressed here (20):
- Hoxa11 (homeobox A11): (TS27, RNA in situ) PMID:34010606
- Tnmd (tenomodulin): (TS27, RT-PCR) PMID:40414450; (TS28, RT-PCR) PMID:40414450
- Col6a1 (collagen, type VI, alpha 1): (TS28, RT-PCR) PMID:20498044
- Eln (elastin): (TS28, RT-PCR) PMID:20498044
- Col1a2 (collagen, type I, alpha 2): (TS28, western) PMID:20498044; (TS28, RT-PCR) PMID:20498044
- Hoxd11 (homeobox D11): (TS27, RNA in situ) PMID:34010606
- Tnc (tenascin C): (TS28, RT-PCR) PMID:20498044
- Col1a1 (collagen, type I, alpha 1): (TS28, immunohistochemistry) PMID:40414450; (TS28, western) PMID:20498044; 2 more
- Mkx (mohawk homeobox): (TS28, knock-in reporter) PMID:20498044; (TS28, RT-PCR) PMID:20498044
- Dcn (decorin): (TS28, RT-PCR) PMID:20498044
- Col3a1 (collagen, type III, alpha 1): (TS28, RT-PCR) PMID:20498044
- Scx (scleraxis scleraxis bHLH transcription factor): (TS27, RT-PCR) PMID:40414450; (TS28, RT-PCR) PMID:40414450; 3 more
- P4ha1 (procollagen-proline, 2-oxoglutarate 4-dioxygenase (proline 4-hydroxylase), alpha 1 polypeptide): (TS28, RT-PCR) PMID:41999892
- Fbn1 (fibrillin 1): (TS28, RT-PCR) PMID:20498044
- Bgn (biglycan): (TS28, RT-PCR) PMID:20498044
- Tgfb2 (transforming growth factor, beta 2): (TS27, RT-PCR) PMID:40414450; (TS28, RT-PCR) PMID:40414450
- Fmod (fibromodulin): (TS28, RT-PCR) PMID:20498044
- P4ha2 (procollagen-proline, 2-oxoglutarate 4-dioxygenase (proline 4-hydroxylase), alpha II polypeptide): (TS28, RT-PCR) PMID:41999892
- P4ha3 (procollagen-proline, 2-oxoglutarate 4-dioxygenase (proline 4-hydroxylase), alpha polypeptide III): (TS28, RT-PCR) PMID:41999892
- Hoxc11 (homeobox C11): (TS27, RNA in situ) PMID:34010606
